Organism: Homo sapiens
Source: MSigDB 2026.2.Hs, GO biological process

Members (12):
- MIR185 (microRNA 185)
- IL10 (interleukin 10)
- CDKN2A (cyclin dependent kinase inhibitor 2A)
- MNDA (myeloid cell nuclear differentiation antigen)
- TNFRSF21 (TNF receptor superfamily member 21)
- RC3H1 (ring finger and CCCH-type domains 1)
- TYROBP (transmembrane immune signaling adaptor TYROBP)
- CD300A (CD300a molecule)
- ATM (ATM serine/threonine kinase)
- TNFRSF13B (TNF receptor superfamily member 13B)
- CTLA4 (cytotoxic T-lymphocyte associated protein 4)
- FCGR2B (Fc gamma receptor IIb)

Set: GOBP_NEGATIVE_REGULATION_OF_B_CELL_PROLIFERATION
negative regulation of B cell proliferation
Exact source: GO:0030889
